Organism: Homo sapiens
Source: Harmonizome dataset HMDB Metabolites of Enzymes
Set type: metabolite
Association: protein-metabolite associations by manual literature curation
Measurement: association by literature curation

Genes (34):
APOA1, APOA4, APOA5, APOB, APOC3, APOE, CD36, CEL, CES1, CETP, CPT1A, CPT1B, CPT2, DGAT1, DGAT2, LIPA, LIPC, LIPE, LIPF, LIPG, LPL, MGLL, MOGAT1, MOGAT2, MOGAT3,
MTTP, P4HB, PLB1, PNLIP, PNLIPRP1, PNLIPRP2, PNPLA3, PNPLA4, SLC27A1

Set: TG(16:1(9Z)/22:6(4Z,7Z,10Z,13Z,16Z,19Z)/18:3(9Z,12Z,15Z))
Link: http://www.hmdb.ca/metabolites/HMDB49044
